TG(18:1(11Z)/22:4(7Z,10Z,13Z,16Z)/22:5(4Z,7Z,10Z,13Z,16Z))
Homo sapiens, Harmonizome dataset HMDB Metabolites of Enzymes

Link: http://www.hmdb.ca/metabolites/HMDB49526
Set type: metabolite
Association: protein-metabolite associations by manual literature curation
Measurement: association by literature curation

Genes (34):
CETP, MGLL, LPL, MOGAT3, APOC3, MTTP, PNPLA4, LIPG, LIPF, CEL, PNLIP, CPT1A, P4HB, LIPA, CD36, APOB, APOA1, MOGAT1, APOA5, CPT1B, APOE, SLC27A1, LIPC, DGAT2, CES1,
MOGAT2, PLB1, CPT2, PNLIPRP2, APOA4, PNPLA3, LIPE, PNLIPRP1, DGAT1
